# DIDO1 (death inducer-obliterator 1) (part 1 of 2)

Organism: Homo sapiens
Source: TFLink, small- and large-scale evidence

Targets (4545):
SLC27A5 ABCF1 IL19 MLH1 RNF5 AIP FERRY3 UBE2D3 SLC33A2 RNF157 CWF19L1 DXO PROKR1 CPQ CDK2AP2 HBQ1 SLC12A9 ZGPAT DUS1L SLC35E1 CCNI PATL1 SPATA2 CEP152 ZMAT5
MSH2 TENT5A RBM19 THRAP3 IQCH NOL8 NCR2 CABLES1 PSMB5 SMG9 HDAC4 USP9X HIKESHI BBLN SLC29A2 PPCDC KCTD2 NDUFS6 TMEM168 ZNF687 TM9SF2 SART3 CD72 AHCY TRAPPC6A
AHCTF1 SPMIP4 PJA2 IFT74 DHX37 MEIG1 SLC9A2 PRPF18 PHF5A DNTTIP2 HHEX NPRL2 TRNAU1AP ATPSCKMT GTF2H4 METTL6 DLD PIN4 CHLSN TBL3 SETDB1 RFC2 MRPL32 U2SURP TOMM5
FAM78A CCNL1 SCAND1 POLRMT PPP1R12C GPKOW GEMIN6 METTL16 ZNF514 USP49 PRKAB2 ZNF653 GTF3C2 ZNF337 CDC23 PCM1 CD55 PRP4K SELENOH BRMS1 ZSCAN32 DMTF1 C3orf38 NCKAP5L KIF18B
CFAP298 WDR4 ABITRAM RRP15 MLEC FAHD1 GABARAP GMEB2 WDR20 ZFYVE26 POP5 S1PR2 GEMIN8 TFCP2 GANC CHCHD6 TPR TAF6L UPF2 CNOT4 MRPL50 ALG2 IFRD2 DGCR8 COQ9
UBR2 MTRF1 LAMTOR5 TBCCD1 HACL1 RAB2B SECISBP2 DNAJC24 HIF1A RPL41 GALNT4 NTPCR TOR1AIP2 MORC2 TBCD MAN1A1 TTL RBM45 MRPS23 RAB13 TOP3B ISY1 TMEM200A TAF12 TMEM44
CCRL2 FASTKD1 KLHL20 YIPF3 PLAGL2 GPATCH4 SAP30L ETFB CENPS-CORT IMP4 PGCKA1 ATAD2B CCDC167 LRRC57 HSPE1 LRSAM1 UPF1 SECISBP2L ZNF622 ELAVL1 FIBP QRSL1 PRKCI MRPS24 BRCA2
PSMD6 DR1 SEC24C ZNF555 RBM34 XPC NDUFS7 DDX31 CDC42BPG VPS54 VPS39 CCDC85B ATR WDR77 MTBP PHOSPHO2 BCKDHA CDC123 RNF166 PRADC1 TPRKB EFCAB10 ZFP69B USP35 CIRSR
MTX2 BCAT1 SOCS1 C6orf52 DLG2 SPNS1 REXO4 TRAPPC4 SETMAR SYNJ2BP-COX16 PDCD6IP OGFOD1 MTFR2 GTF3C5 HSD17B4 PTPN23 SUPT5H GOLGA4 RPUSD2 NEDD8 MCRS1 FRA10AC1 NFE2L1 EXOSC8 TENT5C
C11orf24 ZNF500 TIGD7 MAF1 COPS7A TRIT1 AGPAT2 FGFR4 TRAJ40 BTBD1 NUDT5 ZNF74 NSA2 MS4A3 TRIM39 ZNF26 CLTCL1 TIAL1 GHRL BORCS7-ASMT HARS2 BCAR3 NELFA THRB SCYL1
FAM162A WDR48 PSMG3 TPRN ZC3H15 TJAP1 SLC25A1 KIAA1191 MIS18A CDHR2 BRAF MAGI3 PELP1 B3GALNT2 ZNF3 TMEM39A PINLYP COA7 NCLN HMGXB4 SENP7 THADA MNAT1 CALM3 COG5
SPATA4 NONO AIRIM ZRANB2 MARCHF7 FBXW9 TTI1 THOP1 TRAIP LATS1 GINM1 ZNF780B EXOC4 BICRAL NES CFAP20 EME1 SZT2 CCDC25 ODAD3 DDX24 ATP5MF ZNF230 CGGBP1 JRK
VPS72 PARP6 EOGT MRPS34 POLB PLEKHG2 TBX6 MED13 NPAT NSMAF APEX1 ANKRD13A CCNT2 AVPI1 DFFA TAMM41 MAP3K5 TOR1B BDP1 TSNAXIP1 GUSB BLOC1S6 ALKBH1 ALG14 PFDN6
ADAP2 C1QL4 MKRN2 CFAP57 NEURL4 OPLAH ITGAV CEP43 LTO1 AKR1A1 SYMPK COG7 FBXO4 ZNF133 MED26 ZNF846 IER5 ERMAP SLC13A4 PIGW MFF SCAMP5 GOLPH3 WDR11 SIVA1
NPHP1 RNF115 ZMIZ1 TPGS1 RPL22L1 KPTN DLAT MRPL48 PLPBP SLC25A16 CENPQ CPEB4 PTMA ORC1 DIP2A MRPL42 COL9A3 SNX13 MRPL38 ZDHHC7 TMEM38B ENPP3 MED19 IKZF4 DNPH1
CCDC146 KCTD7 RIT1 ZBTB17 RARS1 SPAST HNRNPA0 EDC4 CREBRF IFT56 MTFR1L ZNF460 NEU1 ISCU POLR3D SEC62 ZNF398 ELAVL3 DDX18 TACO1 ZSCAN29 SLC17A9 ZNF79 TMEM65 DYRK2
CPEB3 SARS2 BTF3L4 THAP5 DLX2 KAT6A SLC35B4 MMUT IPO7 ZFP91 CATSPERE DYNC2H1 GTF3C6 CHFR AK6 BICRA ANKRD49 SLC35B3 CENPM IGLV3-32 PPT1 UBE2B PRPF19 POLL SRF
TNFRSF19 CENPU MRFAP1L1 OXNAD1 DENND4C ZNF764 PPIG DEDD2 CCND2 SLMAP SETD1A RCL1 MTFP1 DVL2 BAX XIAP ABCF2 NFX1 LLPH STAT6 HNRNPD MBLAC2 NUP155 AUP1 TSNAX
BOD1L1 AGL ATP9B KRR1 MAT2B PIM1 IFT80 H4C1 KIF18A RMC1 CARF PRUNE1 TP53INP2 RNASEH2A ACO2 GARNL3 CD3D SLC30A6 TWNK PREPL NEK4 CDA DCAF4L2 DPY19L3 NBL1
GEMIN5 SRRD PHF20L1 DPH3 UBE2F CHST2 RCCD1 PLAG1 PGAP3 HSPH1 KIF3B TMEM245 THAP7 SMARCAD1 AP2B1 ELP1 TTC38 ABHD13 SMARCD1 RPF1 UBC UBE2H AEN PISD ZNF213
ZNF266 TCERG1 INPP5K SLC7A6OS GHITM CUL9 GORASP2 PHF3 SLC39A3 STAMBP YWHAB CLPB CSTF2 SAMD10 RPL35 BPNT1 DOCK9 NUP107 SKP2 FBXO46 CSNK1G1 KMT5A KBTBD7 POLH ZNHIT3
PDCD7 CCDC117 SEM1 RAB5A STX2 AUNIP ILF3 RPLP0 SDF2 PMVK PCNX4 MRPL27 POC1A ZNF540 ZBTB35 TOPORS NANOS3 GPS2 DCTN5 FAHD2A PPP2R1B PSMC3 FADS2 EME2 FOXJ3
POLD3 SH2D1B GLB1L PPP1R12B MALSU1 DEXI MRPL1 UQCC2 KLHL32 ZNF292 RTCB FICD ADPGK MITF GARRE1 CHURC1 RPL32 AP3S1 SEC22B CACTIN C16orf46 TTC32 NFKBIL1 FBL CANT1
AJUBA HDAC6 VPS51 MUTYH GZF1 ATP6V0E1 SYAP1 ACP6 VPS29 RAG1 DOLPP1 CHCHD1 EIF3G NUTF2 CIAO2A BCL2L13 NVL ZZEF1 VARS1 UBE3B MYL12B CLASP1 ERAL1 TMTC3 BRMS1L
MAPK1 DCP1A EEF1AKMT4-ECE2 CYB561D1 ZMYND12 ESR2 CARD8 OTUD6B PLEKHB2 COPS8 NME3 ZNF561 SPATA20 ZNF644 PSMD3 IRGQ NR6A1 MTHFSD MRPS33 CWC22 RPF2 TEX10 LIN37 DIPK1B RANBP9
ZNF181 YDJC TSSK3 TRIP6 MRPL44 AFTPH EXOC1 CPSF3 MTMR8 WDR62 CTTN SP8 MANBAL ABHD18 SLC67A2 PPP1CC BLOC1S5 DNAJC17 ALS2 CHMP5 SNX17 PTS TMEM200B RFT1 NUDCD3
GNAT2 ZNF236 TXNL1 RTEL1 MRPS18C FAM227A RBL1 MORN1 TTC33 CCT7 SUPT6H CSNK2A1 RCC2 C2CD5 CCT4 EXOSC4 ZNF548 GPR146 ERCC4 TOP3A TM9SF1 MED28 ZNF562 MRPS27 NGDN
CFAP107 MEIS1 SLC25A33 POLA1 HJV RAB1A UTP18 EHMT1 AQR GOSR1 DYNC2I2 SHLD3 KCTD3 KRABD2 TRMT13 OXA1L ERBB2 ADHFE1 USPL1 HSF2BP AP3B1 TMEM70 ARL1 PAN2 CHD6
STARD6 HGH1 EPM2AIP1 MAP3K4 ZFPL1 FUCA2 CRAMP1 RIOK2 CENPH FMO4 TMEM138 ZWILCH PPP6R3 DUSP13B KIF9 CCDC22 YME1L1 NUP54 ANXA6 RSBN1L GOSR2 UTP20 NELFCD AP1G1 MRPL54
ZNF572 SLC9A1 KAT2B CEP126 PABIR1 TMED8 FSAF1 NCR1 ZFP91-CNTF FASTKD3 CTSA TDG MMADHC FBXO48 ZNF790 LIG4 ZNF106 YIPF5 IP6K1 HSDL2 TRDMT1 NUP37 XAB2 RO60 LSM14B
SLC35A5 ANKRD13C TNNC1 PEAK1 MINDY3 PDAP1 TARS1 KATNAL1 PHAX BBX ADNP SKA1 KANSL2 PAXX CDC26 VPS37D PIGT CREG1 DDX60L PSMB4 ATG13 VASP CDK8 CCDC28B CFAP410
BUD13 KIAA0513 ABCA3 RPS14 ZNF222 FDPS MATCAP2 PGM2L1 GPHRA PCSK7 EIF2S1 SUPT7L PLCG1 FBXO22 PLEKHA8 HMGXB3 AAMP SLC33A1 TUBGCP6 WWP2 RAB11B UBR1 CNOT6 RPS7 PKMYT1
DPH5 TBP USP40 SESN1 UNK BLZF1 ZNF696 FDXACB1 REXO1 EEF1A1 ZNF766 FASTKD4 MCFD2 RNF138 RSU1 TOMM6 VANGL1 ZNF558 ARHGAP1 VPS35L PSEN1 GPN2 ELOC SART1 LMTK2
ZNF524 EIF2B2 CORO7 TMEM217 PLEC CAND1 MAN2A2 ZNF284 KLHDC1 NDUFA9 NEK7 RBSN SHBG FAM234B ANKRD54 MRPL20 VPS16 GNL1 SAV1 CYBRD1 ENO1 OSBPL6 SUGCT CFAP95 TIMM9
PIK3C2A OGFR POLR2J3 SLC7A7 ARAP1 UBE2R2 CTNNA1 PICALM STYXL1 SUGP1 ENOX2 SLC9B1 PET100 PKIG ULBP1 DNAJB9 ANKRD24 STK4 USO1 APBB2 COQ3 PTCD1 RAB3D RAVER1 GCA
RAD54L MRTFB TOMM40 CCDC8 ASL HIRA BRWD3 COPA GNAI3 WDR37 KDM5A EDC3 SLC25A53 DDX59 SLFN12L VPS50 C22orf23 YTHDC2 RGS5 ATF6 C5orf22 GPBP1 NDUFAB1 IBTK CLPX
SDE2 PDE6D CLIP1 TPX2 NDUFC2-KCTD14 SGK3 TNFAIP1 SMPD3 RIC8B GLO1 KYAT1 MCTS1 PRKAB1 CYB5R4 TNPO3 FLII MRPL52 EFHB SMC4 LRIF1 ASB3 AATF RBM38 LMAN2 ZBED5
TSSK6 MED24 RPS6KB2 TMCC2 EXOC3 DOLK ACBD6 EEF1B2 DDX46 PPIP5K2 KREMEN2 ZBTB18 IGSF9 XPO6 ACVR1C ZNF425 METTL15 CFAP52 NUFIP1 POLG2 RPS25 RPL12 TMEM14B ATRAID DPP8
MICOS13 ZNF300 KCNH8 CRYBA2 ZNF221 XPNPEP3 CDK20 EXO1 PPP1R3D MRPL4 BNIP2 WASL TOR1A HAS3 HEATR5B SUDS3 TBC1D2 ATAD3A DNMT1 SNAI3 MDC1 CYCS PDE4A RPS12 TARDBP
HEXIM1 TRMT5 ZC3H10 TMEM183A SYNJ2BP EDRF1 ALDH4A1 AKT1 WDR83OS PRRC2B ADK HEATR1 PPP1R14B ZKSCAN3 CFAP298-TCP10L ARHGEF15 KIFC1 B2M SEC24B ARK2N DRAM2 EFTUD2 BATF2 SNRPC LRP2
UPK3BL1 RGS2 KLHDC10 SSBP1 BRI3 RPL13 CSNK2B ARMC7 DROSHA SEMA7A CHAC1 C5orf34 STRIP2 TUBB4B ELMOD3 DBNL TOMM70 ZNF226 CERT1 UBIAD1 RPSA CYREN CPNE2 HTR5A NMI
STK36 MDM4 KICS2 KCNH2 NEMF FITM2 MTRF1L CES3 SUB1 C3orf86P DYNLT1 DNAJC25-GNG10 RPS6KC1 FCSK SF3B1 KDSR ARFRP1 DPH7 ZFP62 IFT52 COG4 REC114 NIPAL3 GOLM2 NSUN4
ZSCAN31 RPIA LENG1 FAM222B ELAC2 CCDC159 LYPLA2 RPN1 MAP2K1 SAMM50 TTC14 FHIT PPP5C TXN2 MSRB2 SMARCC1 TAF6 RPL17-C18orf32 ZFP36L1 TESPA1 ASAP2 STOML2 CTU2 LAMTOR3 SRP54
CENPP ZBTB7B REX1BD EIF5A ERMARD GALNS ZNF280D PRKCSH ZDHHC14 KLF1 RPS19 ARL2-SNX15 ANKRD50 CNBP COG3 CSNK1A1 RPL35A OTUD5 ANKRD13C-DT USF3 RWDD2B HIGD2A TRMT44 ANGPTL4 GIT2
CASP9 ITPRIP WSB1 CENPL NBPF1 ORAI1 RFC4 TASP1 MRPS18B SYCP2 CAPG UBAP2 NSMCE3 ZNF432 DCUN1D3 ZNF614 WDR7 LIAS PTPMT1 IPO11 USE1 CS EXOSC5 MICU1 ZNF212
NRF1 NSMCE1 RNASEK QPCTL ALG3 GSPT2 PHLPP1 GPR21 USP20 MAPKAP1 ADPRM PSMC1 ZNF485 EMC8 TCFL5 APBA3 ZSCAN12 AXIN2 AFG2A BLOC1S5-TXNDC5 AHSA2P METTL4 RTN4IP1 ANKHD1-EIF4EBP3 PIGB
MANF NOP14 RPL9 MTX1 ETFA NUDT18 ABRAXAS2 ATP6V1D ZNF396 CDCA5 IDI1 PCDHGA3 LARP4 POLDIP2 BCAS2 BRCA1 SCN5A METTL14 ZNF407 ZKSCAN1 ZNF552 ALG1 RNASEK-C17orf49 SHFL TRMT61B
DEPP1 ATG2A RTL10 CHCHD2 ZC3HC1 CEP89 DSCR8 DDX21 FBLIM1 ERCC5 MATR3 EIF5A2 TMEM164 AP3S2 ZPR1 SLC25A13 RPL8 FMN1 ZNF776 KMT2E ZNF384 CAPN7 SMURF1 FAM156A RUFY2
NEK2 PLD3 KNTC1 MEPCE SLC27A4 PPAN COMMD3 GTF2A2 MRM2 CDC45 GNL2 NOP53 ATF7IP2 RNF8 TRMT1L PC CC2D2B RPS3A THOC2 PCYOX1L NCBP3 SLC23A1 TMEM242 ITPRIPL2 HLA-DMA
QTRT2 MAML3 ZNF581 SUMF1 SMU1 COA1 TTC23 SURF6 PEX1 PDE12 SLC22A11 MTOR F11R GUF1 ACTMAP ACOX3 MCM3AP DERPC R3HCC1L METTL3 VCPIP1 ZNF426 PTPN11 DNAJB4 ARMC1
C1D ACAD11 TRMT11 ASF1A MTREX HIVEP1 DHRS1 MED18 MAP3K7 EML4 PURG TYW2 TMT1B AGA NMRK1 PSME3 BBS1 CCDC24 DPY30 MED23 NMNAT1 PARP2 NCAPD3 PEF1 CD164
RTCA SNRPA PTDSS1 FBXO7 ADGRG7 XYLB COMMD6 TCEANC2 MBIP RAD51B AK9 FLAD1 CRBN TTC8 RAB7A SEPSECS NUDT6 PAGR1 DEF6 DPM1 TBC1D12 DARS2 DDX51 ZMYM3 SHMT2
RABGAP1 RSBN1 C11orf65 CD46 SUCLA2 ANGEL2 BANP DCAF17 VPS4B SF3A2 PYURF LARS2 SPTBN4 CLEC16A ARHGEF18 GPR176 TIPRL DIRAS1 ZNF862 IMMP1L ZNF623 NDUFAF7 ASH1L DCTN6 WDR75
CLTC FANCB FBXW7 WDR24 CREB3 C19orf38 DCUN1D5 ZNF200 PTRH2 SIX5 DDX1 MED10 TUFM WDR26 GARS1 MMACHC FAM135A CD3G TBL2 ATP5MC3 CNOT6L SH3BGR MGME1 UFD1 CFAP210
UBXN1 ZSCAN25 ZNF780A NECAP2 LIPT1 UMAD1 HAO2 CHPF GTF2H3 TTC7A SDR42E1 VPS26A HAX1 TMEM126B HINT3 TMEM186 GOT1 ZNF850 NME2 SLC29A3 PIGO H2BC26 SLC38A9 EIF3H BAZ1B
UBXN2A PIGBOS1 OGT RUNX3 AK4 SPRED1 PPP2R5E INTS12 TRMT2A FAM149B1 TTLL4 EIF1B EIF2B5 HECTD4 ZNF10 MCM7 POLR1F NUTM1 DHX8 MRPL33 HNRNPUL2-BSCL2 COX10 ZNF280A PRICKLE4 EXTL2
GTF3C4 SOX7 AOPEP TRAPPC13 FBXL19 VAMP8 PYGB ZNF487 FRS3 ASXL1 NR2F6 COMMD4 MTR OXLD1 SCAF11 TMCO1 MPND ARPC3 PTBP1 DYRK1B MINDY4 ZNF781 METTL23 ZNF480 RSRC2
DHX36 TBCEL CSTA NFS1 GPR107 ANAPC10 TMEM263 RFX3 NBR1 SCGN TRAF6 USP42 NFXL1 RIOK1 NT5DC2 NT5C3A ZBTB6 RBCK1 DPCD SLTM TUT7 RALA MARCHF5 TMX3 SFTA2
ALOX12 PIGN RPS3 LRRC61 FYCO1 AHCYL2 CYB561A3 CCDC142 SRD5A1 ZSCAN20 EHF CCDC191 PSMA5 YJU2 RLF MED20 ZNF383 CDV3 MIPEP VAC14 PCSK6 NAGLU RAB34 CBX1 GUCA1A
TTC22 IQCE GFI1B KLC2 EAF2 XRN1 SETD4 PWP1 LSG1 ASXL2 UBQLN1 TGS1 PRH1 NAPEPLD UTP3 NUP85 ZNF771 GMPR2 LNX2 RNF185 FAM8A1 HSP90AA1 ACP2 MCAT TCAF1
CLPTM1 COMMD9 NDUFV3 TIMM22 TSN WNT2B NSUN2 XRRA1 KRT79 ARSK TMEM128 DDX55 STX18 DPY19L4 UBR4 FBXO30 ETFDH RBM15 ATP8A1 SRRM2 SLC22A4 ALG8 TIMM13 GCN1 CDKL3
FAM20B HCFC1 NDUFB3 FAM168A OGDH SCYL3 COMMD2 RPL11 ZNF674 UBE2D4 MAPRE2 RPS6 MTPN PPFIA4 SNX3 SCP2 PTEN ITPKC ORC2 FAM76B ABCB7 SEC11A KNSTRN C8orf44 ZNF740
TFPT MDN1 HERC1 ANO8 ERLEC1 SPCS2 INTS2 BAP18 ALKBH8 KLHDC7A ARL6 MRPL18 PET117 ATP5PD PANK4 CEP350 DDIT4 ZNF770 RAB4B FLNC CTR9 NNT TELO2 TMEM222 VWA8
FAM133B NAXD TBC1D17 TRAPPC11 IPO8 WDR27 SHB HMBS ZNF408 SAMD3 H1-0 OSGEPL1 PSMC5 TP53 CDCA8 PSMB3 WARS1 LCLAT1 COX16 MFAP1 PSRC1 GPALPP1 NOSIP RPGR IFRD1
MCM5 SAR1B RAB29 DNAJC16 SPRED2 PNISR SIRT2 NTRK1 FAM114A2 NUFIP2 PRPF3 CUTA ITPR1 GPR108 EIF2B4 ZNF655 TCHP BROX PPP1R13L CLHC1 RNF11 SLX4IP PDZD2 PALB2 FAM9B
ARVCF SVBP UBXN4 MTF1 C2orf69 DNAJC11 ZNF189 GINS3 ZNF142 PSMG4 GLG1 TSNAX-DISC1 PSMD8 RNFT2 OSBPL7 ZNF587B TOMM22 SKIC2 ATP6V1F ARHGEF7 MRPL47 TP53I11 STAP2 ORC5 MTF2
NDUFB6 MRPS28 TOE1 SCO1 COQ4 RPL26 CRYBG2 ZNF621 CCT6B SPG11 TMSB10 EEIG1 VPS13B PARL H3-3A GNG4 BCCIP AHR KMT2A CALCOCO2 ZFAT TSKU ARF3 ITGB8 RPS6KA5
LGALSL CFAP206 SLIRP PNRC2 TRAPPC2B ANP32E POC5 NOP10 SLAIN2 ABT1 FKBPL TRIM68 RBL2 LMO2 INSIG2 LMLN PRMT9 RAB40C ANKRD28 PIH1D1 RING1 NIF3L1 STEEP1 PSMD7 ALG5
GSS ZNF599 GPR3 TSPAN10 PRRC2A DDX19A SCFD2 CCDC152 TBCC COMMD5 TTPAL SNIP1 MICALL1 MED4 ZNF513 UBLCP1 BRSK1 VPS52 GTF2IRD1 PLEKHH1 TRIM4 ST6GAL1 ZNF546 KIRREL2 RBM8A
NUF2 UBE2S BIVM OSER1 NDUFV1 TRMT10B IL6ST ZNF317 HNRNPA3 HAUS2 DDX50 ZSWIM3 ZNF394 BBC3 CHURC1-FNTB CENPW DNAH7 ARB2A TRERF1 C19orf85 DNAJB11 FANCM MRPL15 ZCCHC17 SOCS5
FEM1B LSR BAG4 MPLKIP EXOC8 UBQLN4 RPS16 C1orf232 TEX14 SF3A1 RFC1 ABCE1 PIGG ST3GAL2 RPL14 GRK4 ZFP30 WBP11 RMND1 CUL2 RRS1 CHMP2A LRRC46 CALCOCO1 NRAS
CNEP1R1 ALG10 DRAM1 CARMIL1 GTF2H1 RIPK2 ZNF165 TRAK2 ZNF281 TRIM63 TSFM PEX13 FAM3C RPA3 APBB3 CEP295 DFFB MPZL1 CTDP1 PTGR2 POLDIP3 PACC1 TMEM41A LENG8 IFT70B
ACTR2 NRBF2 SSNA1 MRPL58 ALLC OSCAR CNOT7 CSTF2T BOD1 KAT7 BAG6 TBC1D22A PAF1 CRTC1 SETD2 VPS25 OGG1 FAM120AOS MTLN SAP30BP FBXL17 LAS1L TRIM33 TLN2 MAPK8IP3
PRPF40A ZNF17 SPHK2 UQCRC2 KAT14 CHUK TIMM23 ARID3B TIMM8A GMFB ZNF707 ATG4C PSMF1 PIGC HAT1 NKAPD1 SH3BP5L HNRNPC GRIPAP1 FBXL12 ERI1 PHKG2 CFAP68 HYOU1 PNKD
COX14 TUBB GAN SSRP1 HTRA2 PKN1 MDP1 SCAF8 ARL16 DYNLT2 LRP6 UEVLD LSM6 C12orf76 SUCLG1 DGAT1 RRP1B ZNF785 ITPKA EIF6 STK16 ESS2 RPGRIP1L UQCC6 BABAM1
ZBTB43 UBE3D INTS7 ZNF689 ESYT2 OAZ3 AREL1 CREM FAM187A KLHDC3 TMEM182 CDCA2 TIMM23B ACKR2 CTBS LZTR1 ZNF490 GBA1 SNTB2 ADGRG3 ZNF646 LRRK1 SRSF6 POLR1H MON1B
SLC25A35 TIGD5 DPAGT1 C7orf25 VPS37A MTO1 BCL6 DYNLRB1 JARID2 SMC3 SLC25A12 YBEY TFAP2A NDUFAF2 XPOT B4GALT7 MAIP1 MAD2L1 TM2D3 MTX3 NUS1 PRMT6 MECR CIAPIN1 EML6
TMED2 RDH10 APPL1 CETN1 DAP CLCN2 RBM22 PRPF40B DPH1 VMA22 MAGOHB INTS5 SYF2 BNIP1 IPPK ZNF549 KLHL12 WDR25 PSMB6 ZNF551 GNG10 ZFYVE27 SCAMP1 CCDC15 DUS4L
PUM3 CCDC86 NDUFA12 RAD9A NUDC TBPL1 HARS1 SLC10A7 STARD4 NR0B2 C19orf48P YAE1 TRAPPC12 SLC52A2 LRRC15 SLC15A4 ZNF234 ERCC8 SNRPG NOS1AP DIXDC1 PMPCB DSTYK SNRNP27 CDKAL1
HASPIN ENY2 MPV17L2 ASB6 ZNF628 SMCHD1 HSPE1-MOB4 REXO2 RPUSD4 USP37 KAT5 ALDH1L1 SF3B6 ST13 KRTCAP2 MED25 TMEM109 FASTKD2 PREB COQ5 GSPT1 SRGN KPNA6 SH2B1 RAD1
JMJD6 EXOSC3 PIAS4 FAM117A CCM2 CRKL BRD8 APAF1 TCTN2 SIK3 BRF2 ZNF311 LRP11 UROS NABP2 POLR2J ENDOV TTC31 CMTR1 ZNF2 PPIL3 COL4A6 PMF1 NEDD1 TMEM59
SETD7 TMEM107 PPIH MARCHF8 CRLF3 PDE7A POLR3C THUMPD1 INTS4 KIAA0825 ADCK1 RPL38 FBXO36 LAMP1 TTC1 EIF3F TADA3 MSANTD3 LONP2 SKIDA1 HPS3 ZNF268 EPRS1 RETSAT TMEM167B
CCDC174 CAMK2D ZNF16 COMTD1 SPOPL IPO13 TMEM51 HSD17B6 ZNF596 CEP120 ZCCHC9 DNAJC25 SETDB2 PFDN5 ESYT1 ANAPC7 LSM10 SLC25A44 TRIM37 CDK5RAP2 ANO5 EEF1AKMT4 EDEM2 ZNF585B ZNF335
NCAPD2 MTPAP RAB4A TYW5 CWF19L2 BCAT2 NOL10 CTF1 UBE4A ATP6V1E1 IGLV6-57 LIN7C CCND3 PNPT1 RECQL5 ATP6AP1L SKA2 MYOF CHID1 CSPP1 IPMK TRAPPC2 NUDCD1 DBF4B PDCD10
MIGA1 BLTP1 TMEM38A ERFL HTD2 NEURL2 MSH5 BNIP3L RSL1D1 POFUT4 NCBP2AS2 CHM CCDC6 MBTD1 N4BP2L2 SIRT1 NOL7 RNF34 SUGP2 MPZL3 CDC5L SAMD9L RRP1 AP1M1 TEC
SNAPC5 ZNF547 HSPA4 SNRNP70 SLC25A51 MRPL16 DICER1 TMEM127 RBM4B PABPN1 NFYA ATP2B4 RPS20 ICE2 TMEM179B TYK2 GTPBP10 ADAM29 EXD2 PIR SYNGAP1 HOOK2 ALDH5A1 DNAJB12 DOHH
GNB1L NAALADL1 HADHB SULT6B1 RBIS CDC50A POLR2M SMPD4 C19orf84 GSK3A EIF2B3 GCHFR ISG20L2 ABCD3 DNAJC18 SRSF4 PSME4 ZNF184 ELP3 RBP5 ANKS1A TRIM66 CCDC97 TXNRD2 NUPR1
TMEM203 LEMD2 SACM1L ZNF34 METTL25 GAD1 ORMDL3 APIP MORC1 CENPS GIPC1 CCDC157 SNX33 RSPH3 UIMC1 GNB4 RUVBL1 RBMX BTBD19 PSMA1 MYC NR1H3 DAAM1 ZNF669 TMEM205
RPL34 LZTFL1 POC1B DHCR24 TMEM79 SDHAF1 KNOP1 MTNAP1 KIF2A EEFSEC TIMM29 PXMP4 ZGRF1 GNS SCG3 ATAD5 METTL9 ORC3 DGUOK KNL1 KCND1 SNX14 MGRN1 MCM8 CHTF8
JMJD4 KLF3 MGST3 LSM1 IDH3G DNTTIP1 DCTN4 MEF2D SRSF7 EXOC2 INKA2 SDR39U1 ALKBH3 AGPS ZNF23 TCP11L1 RNF103 LTV1 CENPF PRAME CSTF1 TESK1 PSMC6 DHDDS LRRC8B
PRR9 PHB1 PEX3 TTC17 C19orf81 NEMP1 EEF2K GATAD2B CYP46A1 UFC1 MTERF1 SUPT16H CEMP1 MRPS10 TRIAP1 SNX1 SCAP KPNA5 CHEK2 INTS13 ACTN1 SEPTIN7 STX16 TEX261 RBM28
PPP4R3B UBE2V1 BLOC1S3 IFT20 BIRC3 RABAC1 RAB3GAP2 UTP6 FGD6 TSPAN33 DNAJA3 RIBC1 METTL17 YIPF2 STARD10 TGOLN2 MRPS14 ARPC4-TTLL3 PCMTD1 TLE5 POC1B-GALNT4 NTMT1 PCBP1 NHLRC2 MAGED1
